Relations of Saccharomyces cerevisiae IDH1 in curated interaction databases, through Pathway Commons

IDH1 interacts with ACO1 (IntAct) [PMID 22034500]; ADH2 (IntAct) [PMID 22034500]; ADH3 (IntAct) [PMID 22034500]; BAT1 (IntAct) [PMID 22034500]; BAT2 (IntAct) [PMID 22034500]; CCR4 (BioGRID) [PMID 29158339]; CCT2 (IntAct) [PMID 11805837]; COX20 (BioGRID) [PMID 27550809]; DMC1 (IntAct) [PMID 11805837]; ENO1 (IntAct) [PMID 22034500]; HEM1 (IntAct) [PMID 22034500]; IDH2 (IntAct/BioGRID) [PMID 11042198, 11283351, 16429126, 16554755, 16884682, 18313953 and 6 more]; LEU1 (IntAct) [PMID 22034500]; MDH1 (IntAct) [PMID 22034500]; MRM1 (IntAct) [PMID 22034500]; MRP1 (IntAct) [PMID 22034500]; MRPL15 (IntAct) [PMID 22034500]; MRPL17 (IntAct) [PMID 22034500]; MRPL23 (IntAct) [PMID 22034500]; MRPL28 (IntAct) [PMID 22034500]; MRPL3 (IntAct) [PMID 22034500]; MRPL35 (IntAct) [PMID 22034500]; MRPL49 (IntAct) [PMID 22034500]; MRPL51 (IntAct) [PMID 22034500]; MRPS35 (IntAct) [PMID 22034500].
IDH1 interacts with MRPS9 (IntAct) [PMID 22034500]; PGK1 (IntAct) [PMID 22034500]; PWP1 (IntAct) [PMID 11805837]; RPL13A (IntAct) [PMID 22034500]; RPL32 (IntAct) [PMID 22034500]; RPS5 (IntAct) [PMID 22034500]; SDH1 (IntAct) [PMID 22034500]; SSA2 (IntAct) [PMID 22034500]; TIF1 (IntAct) [PMID 22034500]; TPI1 (IntAct) [PMID 22034500].
IDH1 is affected by divalent metal cation (IntAct) [PMID 14681455, 16342968, 18256028].
IDH1 is in a complex with IDH2 (IntAct) [PMID 14681455, 16342968, 18256028].